Organism: Homo sapiens
Source: Enrichr library Rummagene signatures
Set type: gene sets mined from supplementary tables of open-access papers
Resource: https://rummagene.com/

Labelled up (44):
- EXT1 (exostosin glycosyltransferase 1)
- CCN1 (cellular communication network factor 1)
- COL4A2 (collagen type IV alpha 2 chain)
- RPS7 (ribosomal protein S7)
- SRPX2 (sushi repeat containing protein X-linked 2)
- P3H1 (prolyl 3-hydroxylase 1)
- COL3A1 (collagen type III alpha 1 chain)
- GLUL (glutamate-ammonia ligase)
- SERPINE2 (serpin family E member 2)
- C3 (complement C3)
- MMP14 (matrix metallopeptidase 14)
- MAP1B (microtubule associated protein 1B)
- SPON2 (spondin 2)
- B4GAT1 (beta-1,4-glucuronyltransferase 1)
- ADAMTS1 (ADAM metallopeptidase with thrombospondin type 1 motif 1)
- IGFBP7 (insulin like growth factor binding protein 7)
- POSTN (periostin)
- LOXL2 (lysyl oxidase like 2)
- MATN2 (matrilin 2)
- TIMP1 (TIMP metallopeptidase inhibitor 1)
- MYDGF (myeloid derived growth factor)
- SERPINE1 (serpin family E member 1)
- INHBA (inhibin subunit beta A)
- HTRA1 (HtrA serine peptidase 1)
- CXCL2 (C-X-C motif chemokine ligand 2)
- CXCL3 (C-X-C motif chemokine ligand 3)
- LGALS1 (galectin 1)
- CXCL1 (C-X-C motif chemokine ligand 1)
- NRP1 (neuropilin 1)
- DCN (decorin)
- SPOCK1 (SPARC (osteonectin), cwcv and kazal like domains proteoglycan 1)
- CTHRC1 (collagen triple helix repeat containing 1)
- EFEMP1 (EGF-like fibulin extracellular matrix protein 1)
- SERPINF1 (serpin family F member 1)
- PPIB (peptidylprolyl isomerase B)
- COL4A1 (collagen type IV alpha 1 chain)
- MYH9 (myosin heavy chain 9)
- IGFBP4 (insulin like growth factor binding protein 4)
- COLQ (collagen like tail subunit of asymmetric acetylcholinesterase)
- GPC1 (glypican 1)
- SRPX (sushi repeat containing protein X-linked)
- PDGFD (platelet derived growth factor D)
- SOD2 (superoxide dismutase 2)
- CDH2 (cadherin 2)

Gene set: PMC7377892-aging-12-103384-s003..xlsx-UP-cell growth-Gene Name
Study: PMC7377892
